Organism: Homo sapiens
Source: Probes & Drugs

Targets (4):
- FTL (ferritin light chain): biochemical pActivity 4.35
- MMP9 (matrix metallopeptidase 9): biochemical pActivity 6.8
- MMP13 (matrix metallopeptidase 13): biochemical pActivity 5.32
- MMP8 (matrix metallopeptidase 8): biochemical pActivity 6.17

Compound: PD182040
